Disease: congenital myopathy 9A
Species: Xenopus tropicalis
Database: Alliance of Genome Resources disease annotations
Description: A congenital myopathy that is characterized by neonatal hypotonia, poor feeding, fractures of the long bones, and respiratory insufficiency and that has material basis in homozygous mutation in the FXR1 gene on chromosome 3q28.
Identifier: DOID:0081343
Synonyms: CMYO9A; CMYP9A; congenital myopathy 9A with respiratory insufficiency and bone fractures; congenital myopathy with respiratory insufficiency and bone fractures; MYORIBF
Parent terms: is a autosomal recessive disease; is a congenital myopathy; is a respiratory failure; is a Bone Fractures
Evidence codes: IEA electronic annotation

Associated genes (1):
- fxr1 (FMR1 autosomal homolog 1): implicated via orthology, IEA based on FXR1 (Hsa)
